Organism: Mus musculus
Source: Alliance of Genome Resources curated wild-type expression
Aspect: anatomical structure

Genes expressed here (3):
- Dnmt1 (DNA methyltransferase 1): (TS28, RNA in situ)
- Kdm1a (lysine (K)-specific demethylase 1A): (TS28, RNA in situ)
- Srd5a2 (steroid 5 alpha-reductase 2): (TS28, RNA in situ)

Structure: rest of interstitium of lateral prostate
Identifier: EMAPA:29834
Parent terms: part of lateral prostatic interstitium
